Organism: Homo sapiens
Source: Enrichr library lncHUB lncRNA Co-Expression
Set type: genes whose expression correlates most with the named gene across public RNA-seq samples
Resource: https://amp.pharm.mssm.edu/lnchub/

Genes (100):
OR10K2, OR4C5, LEP, OR4K5, OR52B2, OR7A17, C20orf173, MOB1B, OR12D3, TRIM75, ZCCHC13, OR8H2, ZNF99, DAOA, OR10G3, OR6Q1, OR4D11, CLNK, EXD1, PRR23B, STPG2, OR51V1, SYT10, CCDC73, GLT6D1,
FAM186A, DEFB121, ZIM3, ZBTB7A, OR4K13, KRTAP27-1, GSTT4, LRTM3, OR4K14, SMIM36, SPMIP2, SLC36A3, MGAT4D, OR4D9, OR10W1, OR6Y1, DGKZ, OR5AC2, OR4X1, TOPAZ1, OR10J5, USP29, GOLGA8G, CCDC144A, OR52A1,
OR13C8, OR6C75, OR6K6, OR10K1, OR8I2, SLC19A4P, OR2M7, PRAMEF18, LIN7A, LRRC69, ADAM30, ANKRD30BL, OR9Q1, OR6S1, CCT8L2, LRRC72, OR5AP2, TAF4B, CATSPER4, TMPRSS12, OR1A2, OR9Q2, SLC16A7, PAPOLB, OR5L2,
OR1N2, OR6C65, OR5BS1, OR2B3, REDIC1, OR4C13, OR1B1, OR5K3, OR4D5, OR1L8, TERB1, TAAR2, KLF18, SREK1IP1, OR1A1, OR4K2, LHX9, KRTAP6-3, CBLL2, GARIN3, OR10AG1, DEFB116, PLCZ1, OR8K1, TAS2R39

Gene list: LINC02504
